Organism: Homo sapiens
Source: Enrichr library Rummagene signatures
Set type: gene sets mined from supplementary tables of open-access papers
Resource: https://rummagene.com/

Labelled up (26):
CLEC4G, PSG9, TLR4, HMGB1, SIGLEC15, PSG8, PSG1, PSG3, TNFRSF14, CEACAM1, SIGLEC6, IDO1, NECTIN2, PSG6, CD44, CD55, VSIR, NT5E, CD274, CEACAM7, CEACAM5, PSG4, PDCD1LG2, CEACAM6, PSG7,
CD33

Set: PMC9871434-10120 2022 1360 MOESM3 ESM.xlsx-ISS-20 PMID 33311518-UP In GC N 20
Study: PMC9871434, PMID:33311518
